Organism: Homo sapiens
Source: Enrichr library Rare Diseases GeneRIF Gene Lists
Set type: genes associated with a disease
Resource: https://www.ncbi.nlm.nih.gov/gene/about-generif

Genes (224):
MIR20B IGF2 EPHB6 B2M FBXW7 BRCA1 NKX2-1 CDC40 KAT6B FBN1 MUTYH BRIP1 ALMS1 RBFOX1 FTO SNRPB GLRB TGFB2 MIR152 MTHFR E2F2 SLC10A2 CCND1 HDAC8 GLI3
POLE TERT TNFRSF1A IGF1 SPG11 CCKBR OGG1 RCAN1 NAT2 RNASE1 NOD2 MSH2 SMAD4 HSPH1 APC KCNMB4 MID1 GSTP1 CASP1 GSTT1 COL18A1 GALNT12 SETD6 PTPRG CDH1
MLH1 ESR2 ANXA10 SOX2 NLRP3 CCN2 UNC5C SGCE TREX1 MMRN1 ALDH5A1 PDE4D XRCC1 MIR155 AXIN1 BMPR1B HDAC2 DEFB4A AIP VEGFA AIM2 STRA6 VPS33B TP53 TGFBR1
CYP7B1 MSH6 BMP3 DNMT1 CHRNG PHOX2B EPCAM XRCC3 KCNAB1 SYN2 SPAST PTGS2 YY1 IL4 APP EPHX1 PMS1 SNAP29 PIK3CA PTEN FAN1 TNNI3 OPRM1 MRC1 IL13
PPM1D VSIG10L TCF7L1 CDKN2A KIF5A CHEK2 COL4A2 CSMD3 NAT1 XPO1 RINT1 PEX6 KAT2A LRRFIP2 DNAAF19 CYP1A1 MDM2 CTNNB1 LMAN1 TCF12 BMPR1A TWIST1 BRCA2 GLRA1 ACVR2A
SCN5A BRAF AHSG OPN3 EPHB2 MIR18B PMS2 MHS2 MYH11 CYP17A1 GLI1 LIG4 MUC1 IL1B IL1RN FAS NAA10 SGK1 ESR1 G6PC1 ATM COMT MAX KRAS MKI67
STK11 TCF7L2 CASP8 EFTUD2 CDKN2B RPS20 FABP2 TGFBR2 POLD1 IFNG MIRLET7B NUDT1 NBN IL10 TARBP2 RAD21 MSH3 CA9 CXCR3 ARID1A BMPR2 TGFB1 NPHP3 GSTM1 MVK
AURKA ZEB1 MMP1 GPC3 MBD4 TYRP1 MCM9 EZH2 MMP9 HFE DNMT3B PEX1 CHEK1 HARS2 PHF6 CXCR2 ETS1 CFLAR TP73 SCN1A MLH3 RNASEL IL6 XRCC2 WFS1
PTCH1 KMT2D MCM4 MEIS1 E2F4 HMGA2 MT1X TNF KLF6 MIR126 ATP1A3 EXO1 CD274 FHL2 GREM1 GABRR2 CSNK1D PCNA RAD50 EGFR MRE11 BAX PRKDC MIR148A

Gene list: Lynch syndrome
